eye pigmentation (GO:0048069)
Homo sapiens, miEAA, GO Annotations indirect mature

microRNAs (9):
- hsa-miR-148b-3p
- hsa-miR-140-3p
- hsa-miR-4640-3p
- hsa-miR-4735-5p
- hsa-miR-576-5p
- hsa-miR-26b-5p
- hsa-miR-4263
- hsa-miR-1226-3p
- hsa-miR-6832-3p
